GO term: inositol-1,4,5-trisphosphate 5-phosphatase activity
Species: Caenorhabditis elegans
Database: Gene Ontology annotations
Description: Catalysis of the reaction: 1D-myo-inositol 1,4,5-trisphosphate + H2O = 1D-myo-inositol 1,4-bisphosphate + phosphate.
Identifier: GO:0052658
Parent terms: is a inositol-polyphosphate 5-phosphatase activity
Aspect: molecular function
Evidence codes: IBA biological aspect of ancestor; IEA electronic annotation

Genes annotated directly (3):
- ipp-5 (inositol-polyphosphate 5-phosphatase;putative type I inositol 1,4,5-trisphosphate 5-phosphatase): enables, IEA
- unc-26 (Synaptojanin): enables, IBA
- inpp-5K (Inositol polyphosphate 5-phosphatase): enables, IBA
